# meiosis

Organism: Homo sapiens
Source: Harmonizome dataset GeneRIF Biological Term Annotations
Set type: biological term
Association: gene-biological term associations from literature-supported statements describing functions of genes
Measurement: association by literature curation

Genes (47):
ALS2 BOLL CCNA1 CDK1 CDK2 CKS2 CTCFL DAZ1 DAZL DDX4 DMRT1 DNMT3L DYNC1H1 FBXO43 FMN2 GEN1 GMCL1 GPR3 H2AX HASPIN MEI1 MEN1 MLH3 MND1 MOS
MYH10 NUMA1 PLD6 POLH PSMC3IP RAN RBBP8 RBMXL2 REC8 SGO1 SHCBP1L SPATA17 STIM1 SYCP3 TAF1L TP53 TP63 TP73 UFD1 XIAP ZAR1 ZFP42
